# positive regulation of nuclear cell cycle DNA replication

Organism: Bos taurus
Source: Gene Ontology annotations
Aspect: biological process
Evidence codes: IBA biological aspect of ancestor; IEA electronic annotation

Any process that activates or increases the frequency, rate or extent of the DNA-dependent DNA replication that occurs in the nucleus of eukaryotic organisms as part of the cell cycle.

Genes annotated directly (3):
- ATRX (ATRX chromatin remodeler): involved in, IEA
- DBF4B (DBF4 zinc finger B): involved in, IBA
- DBF4 (DBF4 zinc finger): involved in, IBA

Identifier: GO:0010571
Synonyms: positive regulation of DNA replication involved in S phase; positive regulation of DNA replication involved in S-phase
Parent terms: is a regulation of nuclear cell cycle DNA replication; is a positive regulation of cell cycle process; is a positive regulation of DNA-templated DNA replication
Regulates: positively regulates nuclear DNA replication
